protein kinase activator activity (GO:0030295)
Mus musculus, miEAA, GO Annotations indirect mature

microRNAs (107):
mmu-miR-139-5p, mmu-miR-3108-5p, mmu-miR-3095-5p, mmu-miR-9-5p, mmu-miR-5110, mmu-miR-26a-5p, mmu-miR-216b-5p, mmu-miR-1936, mmu-miR-15a-5p, mmu-miR-5125, mmu-miR-150-5p, mmu-miR-466f-3p, mmu-miR-455-3p, mmu-miR-3064-5p, mmu-miR-3470b, mmu-miR-1199-5p, mmu-miR-182-5p, mmu-miR-1933-5p, mmu-miR-694, mmu-miR-3473a, mmu-miR-144-3p, mmu-miR-377-3p, mmu-miR-466d-3p, mmu-miR-3110-5p, mmu-miR-466b-3p,
mmu-miR-3071-5p, mmu-miR-142a-5p, mmu-miR-1192, mmu-miR-149-5p, mmu-miR-3082-5p, mmu-miR-541-5p, mmu-miR-3087-3p, mmu-miR-301b-3p, mmu-let-7b-5p, mmu-miR-1943-5p, mmu-miR-342-5p, mmu-miR-208a-5p, mmu-miR-154-5p, mmu-miR-5101, mmu-miR-181a-5p, mmu-miR-362-5p, mmu-miR-292a-5p, mmu-miR-3085-3p, mmu-miR-3089-5p, mmu-miR-223-3p, mmu-miR-875-3p, mmu-miR-29b-1-5p, mmu-miR-466c-3p, mmu-miR-290a-5p, mmu-miR-3057-3p,
mmu-miR-3470a, mmu-miR-185-5p, mmu-miR-495-3p, mmu-miR-499-5p, mmu-miR-1195, mmu-miR-1b-5p, mmu-miR-136-5p, mmu-miR-3065-5p, mmu-miR-124-3p, mmu-miR-467g, mmu-miR-216a-5p, mmu-miR-324-3p, mmu-miR-199a-3p, mmu-miR-410-3p, mmu-miR-669b-5p, mmu-miR-873a-5p, mmu-miR-129-1-3p, mmu-miR-451a, mmu-miR-142a-3p, mmu-miR-140-5p, mmu-miR-425-5p, mmu-miR-101a-3p, mmu-miR-374b-5p, mmu-miR-214-3p, mmu-miR-5135,
mmu-miR-1896, mmu-miR-151-5p, mmu-miR-466p-3p, mmu-miR-344f-5p, mmu-miR-297b-3p, mmu-miR-344d-3p, mmu-miR-466a-3p, mmu-miR-344e-3p, mmu-miR-714, mmu-miR-758-3p, mmu-miR-709, mmu-miR-467f, mmu-miR-129-2-3p, mmu-miR-882, mmu-miR-3572-3p, mmu-miR-155-5p, mmu-miR-697, mmu-miR-188-3p, mmu-miR-19b-3p, mmu-miR-183-5p, mmu-miR-17-5p, mmu-miR-490-5p, mmu-miR-34b-5p, mmu-miR-340-5p, mmu-miR-380-3p,
mmu-miR-466e-3p, mmu-miR-201-5p, mmu-miR-212-3p, mmu-miR-129-5p, mmu-miR-369-3p, mmu-miR-3074-2-3p, mmu-miR-297a-5p
